# vitamin binding (GO:0019842)

Organism: Mus musculus
Source: miEAA, GO Annotations indirect mature

microRNAs (12):
- mmu-miR-362-3p
- mmu-miR-764-3p
- mmu-miR-709
- mmu-miR-30e-5p
- mmu-miR-9-5p
- mmu-miR-298-5p
- mmu-miR-362-5p
- mmu-miR-875-3p
- mmu-miR-329-3p
- mmu-miR-1199-5p
- mmu-miR-546
- mmu-miR-1843b-5p
